oxidized purine DNA binding
Macaca mulatta, Gene Ontology annotations

Binding to a DNA region containing an oxidized purine residue.

Identifier: GO:0032357
Synonyms: oxidised purine DNA binding; oxidized purine base DNA binding; oxidized purine nucleobase DNA binding
Parent terms: is a oxidized DNA binding
Child terms with annotated genes: 8-hydroxy-2'-deoxyguanosine DNA binding (3)
Aspect: molecular function
Evidence codes: IBA biological aspect of ancestor; IEA electronic annotation

Genes annotated directly (5):
- MSH2 (mutS homolog 2): contributes to, IEA
- MSH6 (mutS homolog 6): contributes to, IEA
- MUTYH (mutY DNA glycosylase): enables, IBA
- OGG1 (8-oxoguanine DNA glycosylase): enables, IEA
- RPS3 (ribosomal protein S3): enables, IEA

Further genes annotated to more specific terms (3):
WRN, POT1, BLM
